Organism: Homo sapiens
Source: GenCC gene-disease validity submissions

Genes (1):
- PDHA2 (pyruvate dehydrogenase E1 subunit alpha 2): limited (unknown, Labcorp Genetics (formerly Invitae)) PMID:29581481; limited (autosomal recessive, PanelApp Australia) PMID:29581481 PMID:35172124

Disease: spermatogenic failure 70
Identifier: MONDO:0030733
